Organism: Homo sapiens
Source: ChEA3, literature ChIP-seq library
Content: genes bound by the factor in one published ChIP-seq study

Putative targets (87):
- PLEKHA6 (pleckstrin homology domain containing A6)
- HOXC13 (homeobox C13)
- TP53 (tumor protein p53)
- GSE1 (Gse1 coiled-coil protein)
- TERT (telomerase reverse transcriptase)
- FIZ1 (FLT3 interacting zinc finger 1)
- CRCP (CGRP receptor component)
- HRAS (HRas proto-oncogene, GTPase)
- LCN2 (lipocalin 2)
- GRK3 (G protein-coupled receptor kinase 3)
- RPS16 (ribosomal protein S16)
- ENSA (endosulfine alpha)
- ZNF600 (zinc finger protein 600)
- MAGI1 (membrane associated guanylate kinase, WW and PDZ domain containing 1)
- TFF1 (trefoil factor 1)
- BCAN (brevican)
- CKB (creatine kinase B)
- AGT (angiotensinogen)
- AVP (arginine vasopressin)
- PGRMC1 (progesterone receptor membrane component 1)
- CMAS (cytidine monophosphate N-acetylneuraminic acid synthetase)
- BRCA1 (BRCA1 DNA repair associated)
- HOXA10 (homeobox A10)
- EXOSC8 (exosome component 8)
- CHAT (choline O-acetyltransferase)
- PELP1 (proline, glutamate and leucine rich protein 1)
- CCNH (cyclin H)
- ZNF611 (zinc finger protein 611)
- ZNF566 (zinc finger protein 566)
- PLEKHM1 (pleckstrin homology and RUN domain containing M1)
- MCM3 (minichromosome maintenance complex component 3)
- MOV10 (Mov10 RNA helicase)
- EBAG9 (estrogen receptor binding site associated antigen 9)
- PTMA (prothymosin alpha)
- COMT (catechol-O-methyltransferase)
- SERPINE1 (serpin family E member 1)
- ZNF217 (zinc finger protein 217)
- BRIP1 (BRCA1 interacting DNA helicase 1)
- LINC01138 (long independently transcribed non-coding RNA 1138)
- BRF1 (BRF1 general transcription factor IIIB subunit)
- OXT (oxytocin/neurophysin I prepropeptide)
- HSF2BP (heat shock transcription factor 2 binding protein)
- NUP155 (nucleoporin 155)
- TGFA (transforming growth factor alpha)
- PMPCA (peptidase, mitochondrial processing subunit alpha)
- EFNA5 (ephrin A5)
- EIF3C (eukaryotic translation initiation factor 3 subunit C)
- ABCG2 (ATP binding cassette subfamily G member 2 (JR blood group))
- BCL2 (BCL2 apoptosis regulator)
- TFAP2C (transcription factor AP-2 gamma)
- TMEM185A (transmembrane protein 185A)
- SIRT3 (sirtuin 3)
- ZNF525 (zinc finger protein 525)
- DGKI (diacylglycerol kinase iota)
- CNTNAP1 (contactin associated protein 1)
- PRL (prolactin)
- MGA (MAX dimerization protein MGA)
- CYP1B1 (cytochrome P450 family 1 subfamily B member 1)
- C3 (complement C3)
- IGDCC4 (immunoglobulin superfamily DCC subclass member 4)
- EFEMP1 (EGF-like fibulin extracellular matrix protein 1)
- PITX2 (paired like homeodomain 2)
- LTF (lactotransferrin)
- OVGP1 (oviductal glycoprotein 1)
- TNPO2 (transportin 2)
- COL1A2 (collagen type I alpha 2 chain)
- PGR (progesterone receptor)
- DCC (DCC netrin 1 receptor)
- FOS (Fos proto-oncogene, AP-1 transcription factor subunit)
- SRSF1 (serine and arginine rich splicing factor 1)
- LCOR (ligand dependent nuclear receptor corepressor)
- H2BC8 (H2B clustered histone 8)
- VEGFA (vascular endothelial growth factor A)
- F12 (coagulation factor XII)
- SERPINB9 (serpin family B member 9)
- CGN (cingulin)
- TRIP10 (thyroid hormone receptor interactor 10)
- LTA4H (leukotriene A4 hydrolase)
- SDC3 (syndecan 3)
- CSDE1 (cold shock domain containing E1)
- CTSD (cathepsin D)
- NMNAT2 (nicotinamide nucleotide adenylyltransferase 2)
- ASB16 (ankyrin repeat and SOCS box containing 16)
- CASP8AP2 (caspase 8 associated protein 2)
- NQO1 (NAD(P)H quinone dehydrogenase 1)
- SCARB1 (scavenger receptor class B member 1)
- COX7A2 (cytochrome c oxidase subunit 7A2)

Experiment (factor, PMID, method, cell type, species): ESR1 15608294 CHIPCHIP MCF7 HUMAN
